Organism: Rattus norvegicus
Source: miEAA, GO Annotations indirect mature

microRNAs (23):
rno-miR-182, rno-miR-206-3p, rno-miR-30b-5p, rno-miR-181a-5p, rno-miR-30a-5p, rno-miR-1-3p, rno-miR-383-5p, rno-miR-107-3p, rno-miR-27a-3p, rno-miR-433-3p, rno-miR-27b-3p, rno-miR-34a-5p, rno-miR-29a-3p, rno-miR-363-3p, rno-miR-338-3p, rno-miR-17-5p, rno-miR-27a-5p, rno-miR-30c-5p, rno-miR-98-5p, rno-miR-124-3p, rno-miR-190a-5p, rno-miR-200a-3p, rno-miR-146a-5p

microRNA set: RNA polymerase II transcription regulator complex (GO:0090575)
